GO term: glucosylceramide biosynthetic process
Species: Bos taurus
Database: Gene Ontology annotations
Description: The chemical reactions and pathways resulting in the formation of glucosylceramides, any compound composed of a ceramide backbone covalently linked to a glucose. The glucose can be further elongated with the sequential addition of various carbohydrate units.
Identifier: GO:0006679
Synonyms: glucosylceramide anabolism; glucosylceramide biosynthesis; glucosylceramide formation; glucosylceramide synthesis
Parent terms: is a glucosylceramide metabolic process; is a glycosphingolipid biosynthetic process; is a ceramide biosynthetic process
Aspect: biological process
Evidence codes: IEA electronic annotation

Genes annotated directly (1):
- FA2H (fatty acid 2-hydroxylase): involved in, IEA
